Organism: Homo sapiens
Source: GenCC gene-disease validity submissions

Genes (1):
- TOP2B (DNA topoisomerase II beta): strong (autosomal dominant, Ambry Genetics); moderate (autosomal dominant, Ambry Genetics); moderate (autosomal dominant, ClinGen) PMID:10684600 PMID:31409799; moderate (autosomal dominant, Illumina) PMID:31409799 PMID:32128574; 2 more

Disease: B-cell immunodeficiency, distal limb anomalies, and urogenital malformations
Identifier: MONDO:0012243
